Organism: Candida albicans SC5314
Source: Gene Ontology annotations
Aspect: molecular function
Evidence codes: IBA biological aspect of ancestor; IEA electronic annotation

Genes annotated directly (1):
- CAALFM_C502040WA: enables, IEA; IBA

GO term: protoheme IX farnesyltransferase activity
Catalysis of the reaction: protoheme IX + (2E,6E)-farnesyl diphosphate + H2O = heme O + diphosphate.
Identifier: GO:0008495
Synonyms: haem O synthase activity; heme A:farnesyltransferase activity; heme O synthase activity; protohaem IX farnesyltransferase activity
Parent terms: is a prenyltransferase activity
